Gene set: ZNF655
Species: Homo sapiens
Database: Harmonizome dataset Pathway Commons Protein-Protein Interactions
Description: zinc finger protein 655. This gene encodes a zinc finger protein. The zinc finger proteins are involved in DNA binding and protein-protein interactions. Multiple alternatively spliced transcript variants encoding distinct isoforms have been found for this gene. [provided by RefSeq, Jul 2008] (NCBI Entrez Gene Database, 79027)
Link: http://www.ncbi.nlm.nih.gov/gene/79027
Set type: interacting protein
Association: protein-protein associations from low-throughput or high-throughput protein-protein interaction data
Measurement: association by data aggregation

Genes (11):
- BAG3 (BAG cochaperone 3)
- CDK4 (cyclin dependent kinase 4)
- HNF4A (hepatocyte nuclear factor 4 alpha)
- HTT (huntingtin)
- INTS13 (integrator complex subunit 13)
- KRTAP4-12 (keratin associated protein 4-12)
- MAGEA11 (MAGE family member A11)
- MTUS2 (microtubule associated scaffold protein 2)
- TRIM37 (tripartite motif containing 37)
- TRIP13 (thyroid hormone receptor interactor 13)
- VAV1 (vav guanine nucleotide exchange factor 1)
